Organism: Arabidopsis thaliana
Source: Plant Cistrome DAP-seq (O'Malley et al. 2016) (part 3 of 3)
Assay: DAP-seq on native, methylated leaf genomic DNA
Peaks: 17545
Target rule: peak summit from 1,000 bp upstream to 200 bp downstream of the gene start

Genes with a peak near their start, continued:
AT5G48500, AT5G48515, AT5G48570, AT5G48590, AT5G48595, AT5G48630, AT5G48657, AT5G48660, AT5G48680, AT5G48730, AT5G48740, AT5G48900, AT5G48970, AT5G48980, AT5G49130, AT5G49140, AT5G49152, AT5G49215, AT5G49250, AT5G49280, AT5G49370, AT5G49420, AT5G49440, AT5G49448, AT5G49470,
AT5G49580, AT5G49640, AT5G49665, AT5G49690, AT5G49700, AT5G49760, AT5G49770, AT5G49780, AT5G49800, AT5G49850, AT5G49870, AT5G49960, AT5G50000, AT5G50040, AT5G50090, AT5G50120, AT5G50370, AT5G50500, AT5G50760, AT5G50780, AT5G50840, AT5G50860, AT5G50915, AT5G51000, AT5G51010,
AT5G51105, AT5G51260, AT5G51280, AT5G51340, AT5G51410, AT5G51510, AT5G51570, AT5G51590, AT5G51650, AT5G51812, AT5G51830, AT5G51880, AT5G51890, AT5G51910, AT5G51920, AT5G51960, AT5G52010, AT5G52020, AT5G52030, AT5G52050, AT5G52070, AT5G52150, AT5G52480, AT5G52490, AT5G52530,
AT5G52605, AT5G52610, AT5G52650, AT5G52660, AT5G52680, AT5G52690, AT5G52730, AT5G52740, AT5G52840, AT5G52850, AT5G52890, AT5G52970, AT5G53020, AT5G53140, AT5G53144, AT5G53205, AT5G53320, AT5G53330, AT5G53480, AT5G53540, AT5G53592, AT5G53610, AT5G53620, AT5G53670, AT5G53710,
AT5G53720, AT5G53750, AT5G53780, AT5G53790, AT5G53800, AT5G53900, AT5G54000, AT5G54040, AT5G54050, AT5G54130, AT5G54150, AT5G54165, AT5G54200, AT5G54215, AT5G54240, AT5G54300, AT5G54330, AT5G54400, AT5G54530, AT5G54569, AT5G54720, AT5G54780, AT5G54830, AT5G54865, AT5G54870,
AT5G54930, AT5G54990, AT5G55110, AT5G55135, AT5G55270, AT5G55320, AT5G55370, AT5G55400, AT5G55410, AT5G55520, AT5G55530, AT5G55550, AT5G55560, AT5G55620, AT5G55690, AT5G55770, AT5G56040, AT5G56075, AT5G56190, AT5G56240, AT5G56260, AT5G56310, AT5G56380, AT5G56420, AT5G56440,
AT5G56460, AT5G56520, AT5G56530, AT5G56560, AT5G56570, AT5G56850, AT5G56890, AT5G56975, AT5G56980, AT5G56990, AT5G57040, AT5G57120, AT5G57123, AT5G57130, AT5G57150, AT5G57170, AT5G57181, AT5G57200, AT5G57210, AT5G57270, AT5G57300, AT5G57330, AT5G57480, AT5G57500, AT5G57640,
AT5G57710, AT5G57720, AT5G57730, AT5G57790, AT5G57815, AT5G58090, AT5G58100, AT5G58120, AT5G58370, AT5G58375, AT5G58410, AT5G58412, AT5G58620, AT5G58800, AT5G58820, AT5G58830, AT5G58840, AT5G58880, AT5G58900, AT5G58920, AT5G58950, AT5G59000, AT5G59020, AT5G59050, AT5G59130,
AT5G59210, AT5G59390, AT5G59410, AT5G59760, AT5G59770, AT5G60030, AT5G60330, AT5G60370, AT5G60460, AT5G60470, AT5G60548, AT5G60750, AT5G60805, AT5G60820, AT5G61090, AT5G61100, AT5G61120, AT5G61140, AT5G61170, AT5G61260, AT5G61290, AT5G61345, AT5G61350, AT5G61360, AT5G61412,
AT5G61470, AT5G61510, AT5G61520, AT5G61530, AT5G61550, AT5G61605, AT5G61610, AT5G61865, AT5G61890, AT5G61990, AT5G61997, AT5G62110, AT5G62150, AT5G62240, AT5G62260, AT5G62300, AT5G62330, AT5G62360, AT5G62440, AT5G62460, AT5G62560, AT5G62580, AT5G62610, AT5G62620, AT5G62623,
AT5G62650, AT5G62750, AT5G62780, AT5G62800, AT5G62820, AT5G62860, AT5G62890, AT5G62900, AT5G62960, AT5G63087, AT5G63220, AT5G63250, AT5G63260, AT5G63350, AT5G63380, AT5G63490, AT5G63500, AT5G63700, AT5G63940, AT5G64030, AT5G64090, AT5G64100, AT5G64170, AT5G64180, AT5G64341,
AT5G64342, AT5G64343, AT5G64550, AT5G64552, AT5G64600, AT5G64735, AT5G64780, AT5G64790, AT5G64850, AT5G64870, AT5G64880, AT5G65000, AT5G65005, AT5G65100, AT5G65166, AT5G65180, AT5G65290, AT5G65300, AT5G65575, AT5G65660, AT5G65685, AT5G65687, AT5G66053, AT5G66420, AT5G66440,
AT5G66580, AT5G66600, AT5G66658, AT5G66740, AT5G66790, AT5G66800, AT5G66810, AT5G66815, AT5G66860, AT5G66950, AT5G66970, AT5G66980, AT5G67000, AT5G67120, AT5G67130, AT5G67200, AT5G67340, AT5G67350, AT5G67488, AT5G67640, AT5MAT, ATA1, ATA27, ATAB2, AtATG18a,
ATB' BETA, ATB' DELTA, ATB' GAMMA, ATBCAT-5, ATBETAFRUCT4, ATBRXL2, ATC, ATCAD4, AtCDC48B, ATCHX1, ATCHX7, ATCHX8, ATCRT1, ATCSLA09, ATCTH, ATE1, ATERDJ2A, ATFP8, ATG18G, ATG18H, ATG8B, ATG8C, ATG8D, ATG8E, ATGA2OX1,
ATGA2OX3, ATGP4, ATH9, ATHB-15, ATHM2, ATI2, ATK3, ATL4, ATL5, ATL6, ATM, ATM1, ATM2, ATMAP4K ALPHA1, ATMAP65-6, ATML1, ATMS1, AtMYB103, ATN, ATP-PRT1, ATP5, ATPC2, ATPMEPCRD, ATR2, ATRPAC42,
ATRX, AtRZ-1c, ATS, ATS9, ATTPPA, ATUBC2-1, AtVEX1, ATX1, AUG3, AUG4, AVA-P2, AVP1, AXR1, AZG1, B120, B160, BAG1, BAK1, BAM1, BAM2, BAM6, BAP1, BAP2, BAS1, BBD1,
BBX10, BBX15, BBX16, BBX19, BBX21, BBX26, BBX28, BBX31, BBX8, BCA3, BCA6, BCAT4, BCE2, BEE3, BEH2, BEH4, BEL1, BEL10, BEN1, BETA-UP, BFT, BG3, BGAL10, BGAL11, BGAL15,
BGAL3, BGAL4, BGLU10, BGLU14, BGLU18, BGLU25, BGLU27, BGLU31, BGLU32, BGLU4, BGLU42, BGLU5, bHLH104, bHLH121, BHLH32, BIN2, BIP1, BLH2, BLH4, BLH7, BLI, BLOS1, BMY2, BNQ2, BOR1,
BOR5, BPA1, BPC3, BPC6, BPM1, BPM2, BPM3, BPM6, BPS2, BR6OX2, BRC1, BRD4, BRG1, BRG2, BRH1, BRIZ2, BRL1, BRL2, BRM, BS1, BSH, BSK10, BSK2, BSK5, BSK6,
BSK7, BSK9, BSL1, BSL2, BSMT1, BT1, BT2, BT4, BTR1L, BTS, BUB3.2, BXL1, bZIP1, BZIP17, bZIP19, bZIP2, bZIP23, bZIP4, bZIP42, bZIP43, BZIP49, bZIP58, bZIP6, bZIP70, BZO2H1,
BZO2H3, c-NAD-MDH2, CAD1, CAF1, CAF1a, CAK4, CALS1, CALS5, CAM1, CAM4, CAM6, CAM8, Cand2, CAO, CARA, CARB, CASP3, CAT2, CAT3, CAT6, CAT8, CAX5, CAX7, CB5LP, CBF1,
CBF4, CBL2, CBL3, CBL8, CBL9, CBR, CBSX6, CCB3, CCB4, CCL, CCP1, CCR1, CCR2, CCR3, CCS52A2, CCT1, CDC2, CDC20.2, CDC20.3, cdc2cAt, CDF2, CDG1, CDI, CDKB2;2, CDKC;1,
CDL1, CDPK1, CDPK2, CDPK9, CDPMEK, CDT1B, CEF, CEL2, CEL3, CEP1, CEP2, CER10, CER3, CERK1, CESA1, CESA2, CESA6, CESA9, CF9, CGA1, CH1, CHC1, CHL, CHR40, CHX10,
CHX12, CHX18, CHX20, CHX21, CHX23, CHX24, CHX26, CHX27, CHX9, CIB22, CID11, CID8, CINV1, CIP111, CIPK1, CIPK17, CIPK19, CIPK2, CIPK21, CIPK22, CIPK23, CIPK26, CIPK3, CIPK4, CIPK5,
CIPK7, CIPK9, CJD1, CKB1, CKB3, CKB4, CKI1, ckl10, ckl12, ckl4, ckl5, ckl7, ckl8, CKX3, CKX5, CLA1, CLASP, CLC-B, CLC-C, CLE11, CLE12, CLE13, CLE17, CLE18, CLE20,
CLE42, CLH1, CLH2, CLL1, CLPB2, CLPP3, CLPP5, CLV3, CM3, CML11, CML38, CML42, CMPG1, CMPG2, CMT1, CMT3, CNGC1, CNGC13, CNGC19, CNGC3, CNGC4, CNX7, COB, COBL10, COBL6,
COBL7, COI1, COPT1, COPT3, COPT4, COPT6, COR15A, COR27, COR413-PM1, COR413-PM2, COR413IM1, COV1, COX15, CP12-1, CP29, CP31B, CP33, CP5, CPI1, CPK13, CPK14, CPK16, CPK17, CPK20, CPK21,
CPK23, CPK24, CPK25, CPK29, CPK32, CPK34, CPK4, CPK6, CPL1, CPL5, CPN60B, Cpn60beta2, CPR1, CPSF160, cPT9, CPUORF47, CPUORF7, CRC, CRCK2, CRCK3, CRD1, CRF1, CRF10, CRF11, CRF3,
CRF4, CRF5, CRF7, CRF9, CRK, CRK18, CRK19, CRK2, CRK25, CRK3, CRK36, CRK37, CRK4, CRK40, CRK42, CRK7, CRL, CRLK1, CRLK2, CRR21, CRR3, CRR6, CRT3, CRU2, CRY1,
CRY3, CS26, CSD2, CSI1, CSK, CSLA01, CSLA02, CSLA07, CSLA10, CSLB02, CSLB03, CSLC04, CSLD4, CSLG2, CSN5B, CSN6A, CSP41A, CST, CSTF64, CSY2, CSY5, CTL2, CTR1, CUC1, CUC2,
CUE1, CUL3, CUL4, CVL1, CVP2, CW14, cwINV6, CXE12, CXE17, CXE5, CXIP4, CYB-1, CYC1BAT, CYC3B, CYCA2;1, CYCA2;3, CYCA2;4, CYCA3;2, CYCA3;3, CYCA3;4, CYCB2;3, CYCD1;1, CYCD2;1, CYCD3;2, CYCD3;3,
CYCD4;1, CYCD5;1, CYCD6;1, CYCD7;1, CYCJ18, CYCP4;2, CYCT1;1, CYP5, CYP702A3, CYP705A1, CYP705A21, CYP705A24, CYP705A32, CYP705A5, CYP706A1, CYP706A4, CYP706A6, CYP708A1, CYP708A2, CYP709B3, CYP710A2, CYP710A4, CYP711A1, CYP715A1, CYP716A1,
CYP71A13, CYP71A18, CYP71A20, CYP71A25, CYP71A26, CYP71B12, CYP71B20, CYP71B22, CYP71B23, CYP71B26, CYP71B28, CYP71B30P, CYP71B35, CYP71B37, CYP71B4, CYP71B5, CYP71B6, CYP71B7, CYP71B8, CYP722A1, CYP724A1, CYP72A15, CYP76C7, CYP77A6, CYP78A5,
CYP78A7, CYP78A9, CYP79F1, CYP81D2, CYP81D3, CYP81D6, CYP81F3, CYP81F4, CYP81K1, CYP81K2, CYP82C2, CYP82F1, CYP83B1, CYP84A4, CYP86A1, CYP89A2, CYP89A7, CYP89A9, CYP94B2, CYP94C1, CYP94D1, CYP96A1, CYP96A10, CYP96A3, CYP96A4,
CYP96A8, CYP96A9, CYSD2, CYT1, CYTC-2, D6PK, D6PKL2, DA1, DAD2, DAR2, DAR3, DAR4, DAW1, DBP1, DCP2, DCP5, DD18, DD46, DDF1, ddf2, DEAR3, DEG11, DEG8, DEK1, DEL1,
DEL2, delta-ADR, DELTA-OAT, DELTA-VPE, DER2.2, DES-1-LIKE, DFB, DGK1, DGK2, DGL, DGR1, DHNAT2, DHS1, DIN11, DIN9, DIP2, DIR5, DIS2, DJ1F, DL1, DML3, DMR6, DMS11, DMS3, DNF,
DNMT2, DOF1, DOF4.3, DOG1, DOT5, DR4, DRB2, DREB26, DRIP1, DRM1, DRP4C, DRS1, DRT111, DTX35, DUF9, DVL21, DWF1, DWF4, DXPS1, DXPS3, DXR, DYL1, E12A11, EB1B, EBF2,
EBS, EC1.3, ECA3, ECA4, ECHIA, ECP63, ECS1, ECT2, ECT4, ECT5, ECT8, ECT9, EDA11, EDA16, EDA40, EDA8, EDD1, EDF3, EDM2, EDR2, EDS5, EER4, EFE, EFS, EHD1,
EIF2 GAMMA, EIF3A, EIF4B1, eIF6A, eIFiso4G2, EIL2, EIL3, EIN2, EIN3, EIN4, EIP9, ELC, ELF4-L1, ELF5A-1, ELF8, ELI3-2, ELIP2, ELP6, EMB1075, emb1129, emb1138, emb1187, emb1220, emb1379, emb1441,
EMB1444, emb1513, emb1796, emb1967, EMB2016, emb2171, EMB2217, EMB2296, EMB2369, emb2386, EMB25, EMB2729, emb2746, EMB2756, EMB2759, EMB2820, EMB3006, EMB3103, EMB3105, EMB3111, EMB3114, EMB3123, EMB3135, EMB3136, EMB3137,
EMB3141, EMB506, EMB975, EME1B, EMF1, EML3, ENDO2, ENODL1, ENODL11, ENODL12, ENODL14, ENODL16, ENODL19, ENODL20, ENODL6, ENT4, ENT6, ENT7, EOL1, EOL2, ERD1, ERD14, ERD2, ERD3, ERD5,
ERD7, ERDL6, ERF11, ERF110, ERF13, ERF14, ERF3, ERF4, ERF7, ERF9, ERL2, ESL1, ETC2, ETO1, ETR1, EXL6, EXLA1, EXO, EXO70C1, EXO70C2, EXO70D1, EXO70D3, EXO70E1, EXO70E2, EXO70F1,
EXO70H4, EXO70H7, EXPA1, EXPA10, EXPA11, EXPA15, EXPA23, EXPA6, EXPA7, EXPB1, EXT10, EXT13, EXT6, FAB1, FAB1C, FAB1D, FAC1, FAD3, FAD6, FAF1, FAH1, FAH2, FAMT, FANCM, FAP1,
FAR1, FAR4, FAR6, FAR8, FAS1, FaTA, FATB, FBA1, FBA4, FBA6, FBA8, FBH2, FBH3, FBP, FBR12, FBS1, FBS2, FBS3, FBW2, FBX2, FC1, FC2, FCA, FD, FD3,
FDM1, FDM2, FEI1, FER, FER3, FER4, FH3, Fh5, FHY3, FIO1, FIP1, FIS1B, FIS2, FLA20, FLA3, FLA7, FLA8, FLC, FLD, FLS1, FLS2, FMA, FMO GS-OX2, FMO GS-OX3, FOLB2,
FOLK, FP6, FRB1, FRK1, FRO7, FRO8, FRU, FRUCT5, FT, FTRA1, FTSH8, ftsh9, FTSZ2-1, FUC1, FUM1, FUR1, FUS6, FUT10, FUT12, FUT3, FWA, FXG1, FY, FZR2, G-TMT,
G3Pp1, G3Pp5, G6PD1, G6PD3, G6PD5, G6PD6, GA20OX1, GA20OX4, GA2OX6, GA2OX7, GA3, GAE1, GAE5, GAI, GALS2, GALS3, GALT1, GAMMA-VPE, GAPCP-1, GASA5, GASA6, GATA12, GATA16, GATA17, GATA2,
GATA26, GATA29, GATA3, GATA5, GATA6, GATB, GATL10, GATL4, GATL5, GAUT1, GAUT13, GAUT14, GAUT15, GAUT6, GBF1, GBF6, GC2, GC6, GCT, GDH2, GDH3, GDI1, GDPD2, GDPD3, GDPD4,
GDU5, GDU6, GDU7, GEK1, GEM, GEX1, GEX2, GF14 PHI, GGP1, GGP3, GGPS1, GGPS2, GGT4, GH3.1, GH3.4, GH9A1, GH9A4, GH9B11, GH9B13, GH9B14, GH9B16, GH9B18, GH9C2, GH9C3, GHS1,
GID1A, GID1B, GID1C, GIP1, GIS, GL3, GLDP1, GLE1, GLIP2, GLIP3, GLK2, GLOX1, GLR1.1, GLR1.3, GLR2, GLR2.5, GLR2.6, GLR2.9, GLR3.3, GLR3.4, GLT1, GLTP3, GLU1, GLX2-1, GLY1,
GLYI8, GLYR1, GME, GMI1, GNL2, GolS2, GolS7, GONST1, GONST4, GPAT8, GPDHp, GPK1, GPT1, GPX1, GPX2, GPX4, GPX6, GR-RBP2, GRF11, GRF5, GRF9, GRH1, GRIK1, GRIK2, GRP19,
GRP2, GRP2B, GRP4, GRXC2, GRXS17, GSH1, GSL04, GSL10, GSR 1, GSR2, GSTF14, GSTF5, GSTL1, GSTU12, GSTU19, GSTU2, GSTU23, GSTU25, GSTU26, GSTU27, GSTU6, GSTU7, GSTU8, GSTZ2, GT-1,
GT72B1, GTE4, GTE7, GTG1, GTL1, GTR1, GulLO2, GulLO6, GulLO7, GUS2, GUS3, GYRB2, HA11, HA2, HA3, HAB1, HAC1, HAC2, HAC4, HAI2, HAM1, HAM2, HAM3, HAM4, HAP8,
HAT22, HAT9, HB-1, HB-7, HB21, HB23, HB24, HB25, HB30, HB31, HB32, HB33, HB4, HB51, HCA2, HCC2, HCF109, HCF243, HD2B, HD2C, HDA08, HDA7, HDG8, HDR, HEC3,
HEMA2, HEMA3, hemb2, HEN1, HERK1, HEXO2, HFR1, HGL1, HHP4, HIK, HIPP21, HIPP27, HIR1, HIRA, HIS1-3, HIS4, HKL1, HKL3, HL, HLS1, HMA1, HMA2, HMA5, HMG1, HMG2,
HMGS, HO3, HOL1, HON4, HON5, HPR3, HR3, HRS1, HS1, HSC70-1, HSD6, HSFA1D, HSFA1E, HSFA7A, HSI2, HSL1, HSP1, HSP17.4, HSP21, HSP70, Hsp70-15, HSP81-3, Hsp81.4, HTA13, HTA6,
HTA8, HVA22C, HVA22J, HWS, HXK2, IAA11, IAA16, IAA19, IAA30, IAA6, IAA9, IAGLU, IAR3, IBR10, IBR5, ICK1, ICK3, ICK5, ICK6, IDD1, IDD11, IDD14, IDD16, IDD2, IDD7,
IDH-III, IGMT2, IGMT5, IGPD, IKU1, ILL1, ILL3, ILL6, ILR3, IM, IMD1, IMPA-4, IMPA-7, ING1, INH3, INO, INP1, INT2, iPGAM1, iPGAM2, IPP1, IPT1, IPT7, IQD1, IQD11,
IQD16, iqd2, IQD25, IQD27, IQD29, Iqd4, IRE, IRE1-1, IRX12, IRX3, IRX9-L, IWS2, J11, J3, J8, JAL33, JAL34, JAZ11, JAZ3, JAZ6, JKD, JLO, JMJ14, JMJ18, JMJD5,
JMT, KAC2, KAI2, KAN, KAN2, KAS III, KAT1, KAT3, KCO1, KCO2, KCO3, KCO6, KCS1, KCS13, KCS17, KCS2, KCS21, KCS4, KCS5, KEG, Kin3, KIPK, KIS, KLCR2, KMS1,
KNAT2, KNAT3, KNAT4, KNAT5, KOR2, KP1, KPL, KRP2, KT1, KT2, KT2/3, KTF1, KU80, KUF1, KUP10, KUP11, KUP6, KUP9, LAC16, LAC6, LACS3, LACS7, LAG1, LAP1, LARP1a,
LARP1c, LARP6c, LATE, LBA1, LBD20, LBD25, LBD27, LBD28, LBD29, LBD40, LBD7, LBD8, LBO1, LCB1, LCBK2, LCR, LCR11, LCR17, LCR19, LCR21, LCR24, LCR28, LCR29, LCR30, LCR32,
LCR34, LCR35, LCR36, LCR41, LCR42, LCR45, LCR46, LCR47, LCR49, LCR57, LCR59, LCR64, LCR68, LCR76, LCR80, LCR82, LCR83, LCR84, LCR85, LCR9, LCV2, LDL1, LDOX, LEA18, LEA7,
LEC2, LEJ2, LETM1, LGT5, LGT8, LGT9, LHB1B1, LHB1B2, Lhca5, LHCB2.1, LHCB2.3, LHT2, LIG6, LINC1, LINC3, LINC4, LNG1, LNG2, LOG2, LOG3, LOG6, LOG8, LOG9, LOH2, LOL1,
LON2, LON4, LOS2, LOX4, LOX5, LP1, LPA1, LPLAT2, LPP4, LPPepsilon1, LPR1, LpxB, LpxD1, LRB3, LRL1, LRL2, LRS1, LRX2, LSD1, LSM3B, LSMT-L, LSP1, LST8-2, LTA2, LTP3,
LTPG2, LUG, LUP1, LURE1.1, LURE1.3, LURE1.5, LURP1, LYK3, MAC3B, MAD2, MAF1, MAF4, MAF5, MAG2, MAGO, MAKR2, MAKR3, MAKR5, MAM1, maMYB, MAN2, MAP18, MAP65-4, MAP65-5, MAP65-8,
MAP65-9, MAP70-1, MAP70-2, MAPKKK15, MAPKKK17, MAPKKK18, MAPKKK19, MAPKKK20, MAPKKK5, MAPKKK6, MAPR2, MAT3, MBD1, MBD13, MBD3, MBD5, MBD7, MBD8, MBD9, MBP1, MBP2, MBR2, MC2, MC3, MC4,
MC7, MCC1, MCM10, MCM2, MDAR4, MEB2, MEE11, MEE14, MEE32, MEE45, MEE55, MEE66, MEE69, MEE9, MEF22, MEF29, MEF7, MEKK1, MEMB12, MEO, MES1, MES10, MES11, MES18, MES7,
MES9, MET1, MET18, MFP2, MGDC, MGH3, MGL, MGP2, MGT10, MGT5, MIA40, MIM, MIOX2, MIOX4, MIOX5, MIR156a, MIR157b, MIR162b, MIR164b, MIR165b, MIR166f, MIR167a, MIR168a, MIR169a, MIR169d,
MIR169e, MIR169f, MIR169i, MIR171c, MIR173, MIR393b, MIR394a, MIR396a, MIR397a, MIR397b, MIR399b, MIR405d, MIR417, MIR773a, MIR776, MIR830, MIR842, MIR845a, MIR845b, MIR846, MIR849, MIR857, MIR868, MIR869, MIRO1,
MIRO2, MKK5, MKK8, MKP1, ML1, ML2, ML4, ML5, MLO11, MLO13, MLO2, MLO6, MLO8, MLO9, MLP165, MLP43, MMD1, MMH-1, MMT, MMZ2, MNS3, MO1, MOS11, MOT1, MPC,
MPK1, MPK20, MPK6, MPK7, MPL1, MRB1, MRL7, MRL7-L, MSBP1, mSFC1, MSI3, MSL10, MSL4, MSL5, MSP2, MSRB2, MSRB6, MSRB9, MTA, MTHFR2, MTK, MTM1, MTM2, MTN1, MTO1,
MTR4, MUB1, MUM2, MUR1, MUR4, MYB1, MYB101, MYB102, MYB105, MYB108, MYB109, MYB110, MYB114, MYB118, MYB120, MYB15, MYB20, MYB25, MYB26, MYB28, MYB29, MYB3, MYB30, MYB34, MYB39,
MYB43, MYB49, MYB50, MYB51, MYB54, MYB6, MYB62, MYB7, MYB73, MYB74, MYB76, MYB77, MYB88, MYB98, MYBC1, MYBR1, MYC3, MYC4, NAC003, NAC012, NAC019, NAC036, NAC041, NAC042, NAC046,
NAC050, NAC060, NAC064, NAC065, NAC066, NAC069, NAC071, NAC073, NAC074, NAC077, NAC082, NAC083, NAC084, NAC088, NAC095, NAC097, NAC100, NAC103, NAC13, NAC3, NAD-ME2, NAKR1, NAP12, NAPRT1, NAS4,
NAT12, NAT8, NCBP, NCED4, NCED5, NCED6, NCLPP7, NCS1, NDA2, NDC1, NdhT, NDL1, NDPK1, NDR1, NEDD1, NEK2, NEK5, NEK6, NERD, NET1A, NET1B, NET1C, NET3A, NET4A, NF-YA1,
NF-YA4, NF-YA5, NF-YA6, NF-YA9, NF-YB10, NF-YB7, NF-YB8, NF-YC1, NF-YC11, NF-YC5, NF-YC6, NF-YC8, NFU3, NHD2, NHL1, NHL8, NHO1, NHX1, NHX2, NHX3, NHX4, NIA2, NiaP, NIK2, NIK3,
NIP2;1, NIP4;1, NIR1, NIT1, NIT2, NIT3, NLA, nMAT1, NMD3, NOGC1, NOP56, NPC2, NPC4, NPGR2, NPL41, NPQ1, NPQ6, NPQ7, NPSN11, NPU, NRAMP1, NRAMP2, NRAMP5, NRP1, NRP2,
NRPA1, NRPB11, NRPB3, NRPB4, NRPB7, NRPD1A, NRPD1B, NRPD2A, NRT1.1, NRT1.7, NRT1:2, NRT2.4, NRT2.5, NRT2.6, NRT2:1, NSF, NSH3, NSH5, NSP1, NSP3, NST-K1, NST1, NTF2A, NTF2B, NTM1,
NTMC2T4, NTRA, NUA, NUB1, NUC, NUDT11, NUDT12, NUDT17, NUDT18, NUDT4, NUDT5, NUDX1, NUDX15, NUDX25, NUP1, NYC1, OASC, OBF5, OBP1, OBP2, OBP3, OBP4, OCT1, OCT3, OCT4,
OCT5, OCT6, OEP37, OEP80, OFP13, OFP15, OFP18, OFP3, OFP7, OHP, OMR1, OMT1, OPS, OPT1, OPT9, ORA59, ORG4, ORP1C, ORP1D, ORP3C, ORS1, OS9, OST1, OTLD1, OTP51,
OTP81, OTP82, OTS2, OVA5, OXP1, OXS2, OXS3, OZF2, P4H5, PAA2, PAB1, PAB3, PAB5, PAB6, PAB8, PAC1, PAD3, PAE1, PAF1, PAH1, PAH2, PAI2, PAL2, PANK1, PAO2,
PAO4, PAP1, PAP10, PAP11, PAP12, PAP15, PAP17, PAP18, PAP2, PAP25, PAP3, PAP6, PAP8, PAPP2C, PAPS3, PARC6, PARP1, PARVUS, PAT1, PATL1, PBB1, PBB2, PBD1, PBL1, PBP1,
PBS3, PCFS4, PCK1, PCL1, PCME, PCR11, PCR2, PCS1, PDCB1, PDCB3, PDCB4, PDE135, PDE331, PDF2.5, PDIL1-3, PDIL1-6, PDIL5-2, PDIL5-3, PDK, PDLP1, PDLP7, PDV2, PDX2, pEARLI4, PEI1,
PEL1, PEN2, PEN3, PEPC1, PER64, PERK1, PERK10, PERK11, PERK12, PERK13, PERK15, PERK3, PERK7, PERK9, PES1, PES2, PETC, PEX1, PEX10, PEX11B, PEX19-1, PEX5, PFA-DSP1, PFA-DSP2, PFA-DSP4,
PFA-DSP5, PFD5, PFK5, PFK7, PFN2, PG2, PGA4, PGI1, PGL1, PGL2, PGL34, PGL5, PGLCT, PGP10, PGR5-LIKE A, PGRL1B, PGSIP1, PGSIP3, PGSIP8, PGY1, PHB, PHB3, PHB7, PHF1, PHO1,
PHOS34, Phox2, Phox4, PHS1, PHT1;3, PHT1;6, PHT4;3, PHT4;5, PHYA, PHYB, PHYE, PI, PI4K GAMMA 1, PIA1, PIE1, PIL1, PIL2, PIL5, PIMT1, PIN1, PIN4, PIN5, PIP, PIP1;4, PIP1;5,
PIP1B, PIP2;8, PIP2A, PIP3, PIP5K3, PIP5K9, PIPK10, PIRL4, PIRL6, PIS2, PK1B, PKDM7D, PKL, PKS1, PLA2-BETA, PLAT3, PLC1, PLC4, PLC8, PLC9, PLDALPHA2, PLDALPHA3, PLDP2, PLIM2b, PLL2,
PLL4, PLP5, PLP9, PLPB, PLR1, PLT1, PMD1, PME31, PME44, PME7, PMSR3, PMT1, PnsB1, PnsB4, POL, POLA2, POLD4, POLGAMMA1, POLGAMMA2, POLH, PP2-A11, PP2-A14, PP2-A3, PP2-A4, PP2-A5,
PP2-B10, PP2-B11, PP2-B12, PP2-B14, PP2-B15, PP2-B2, PP2A-2, PP2A-4, PP2C52, PP5.2, PPa2, PPa4, PPC1, PPC2, PPC4, PPCK1, PPD1, PPH, PPI1, PPI2, pPLAIIIbeta, PPME1, PPOX, PPT1, PR1,
PR5K, PRA1.A2, PRA1.A3, PRA1.F4, PRAF1, PRE1, PREP1, PRF1, PRF3, PRK, PRK4, PRK6, PRL, PRMT6, PROPEP4, PRORP3, PROT1, PROT2, PRP4, PRP40A, PRR5, PRS2, PRSL1, PRT6, PRXR1,
PS2, PSAE-1, PSAH-1, PSAO, PSBY, PSD2, PSD3, PSF1, PSK3, PSK4, PSK6, PSKR2, PSRP3/1, PSRP6, PSY, PSY1R, PTAC13, PTAC7, PTB2, PTF1, PTM, PTR3, PTR4, PTR5, PUB12,
PUB15, PUB17, PUB26, PUB38, PUB43, PUB45, PUB8, PUCHI, PUM11, PUM13, PUM22, PUM23, PUM6, PUM7, PUM8, PUP11, PUP19, PUR2, PUR7, PUT4, PUX1, PUX2, PVA12, PYD1, PYE,
PYR1, QRT1, QRT2, QS, QUA1, QWRF4, QWRF6, QWRF8, RAB1A, RAB28, RAB7A, RABA2c, RABA5a, RABC2A, RABC2b, RABG3A, RABG3d, RAC2, RAD4, RAD51B, RALF1, RALFL13, RALFL19, RALFL20, RALFL22,
RALFL25, RALFL27, RALFL28, RALFL29, RALFL5, RALFL8, RAN1, RAN3, RAP2.4, RAP2.7, RAPTOR2, RAV2, RAX2, RBCS3B, RbcX1, RBE, RBL, RBL13, RBL2, RBL4, RBL5, RBL7, RBOH F, RBOHA, RBOHD,
RBP-DR1, RBP1, RBP47C, RBP47C', RCAR1, RCAR3, RCD1, RCE1, RCI2A, RCI3, RD2, RD20, RD21A, RD21B, RD28, RECA3, RECQ4A, RECQI1, RECQSIM, REF6, REV, REV1, RGA1, RGD3, RGF1,
RGF2, RGL2, RGP1, RGP4, RGXT1, RGXT2, RGXT3, RH8, RHA3A, RHA3B, RHC2A, RHD6, RHM3, RHS14, RHS19, RIC3, RIC6, RIC7, RID2, RIK, RIN2, RING, RING1A, RING1B, RIP2,
RIP3, RK3, RKD3, RKF1, RKP, RL2, RLK902, RLM1, RLM3, RLP13, RLP20, RLP24, RLP32, RLP37, RLP4, RLP46, RLP55, RLP7, RLP9, RLT2, RMA1, RMA2, RNS1, RNS2, ROC7,
ROH1, ROP2, ROPGEF1, ROPGEF5, ROPGEF6, ROS4, ROT4, ROXY1, RP1, RPA70D, RPB5D, RPK1, RPK2, RPL21C, RPL27, RPT1A, RPT6A, RR1, RR13, RR20, RR21, RR22, RR23, RR24, RR3,
RR5, RRF, RRTF1, RS2Z33, RSH1, RSH3, RSZ22, RSZ22a, RTFL11, RTFL12, RTFL16, RTFL17, RTFL3, RTFL6, RTFL7, RTL1, RTNLB13, RTNLB3, RTV1, RUB3, RUL1, RUP2, RUS1, RUXF, RWP1,
SAC51, SAD2, SAE2, SAG13, SAG21, SAH7, SAHH2, SAL2, SAM-2, SAP, SAP130a, SAP5, SAP7, SAPX, SAR1B, SAR2, SAUR9, SBE2.2, SBP1, SBT3.5, SBT4.12, SBT5.4, SC3, SCA3, SCAB1,
SCAMP2, SCAMP3, SCD1, SCE1, SCL1, SCL13, SCL14, SCL3, SCL5, SCO1, scpl1, SCPL12, SCPL13, SCPL19, scpl22, scpl26, SCPL27, scpl3, SCPL32, scpl35, scpl38, scpl39, scpl40, SCPL43, scpl44,
SCPL45, scpl48, scpl50, SCPL51, SCPL9, SCRL10, SCRL18, SCRL19, SCRL20, SCRL21, SCRL23, SCRL24, SCRL8, SCRM2, SCY2, SDE5, SDG14, SDG2, SDG29, SDN1, SDR2, SDRB, SE, SEC15B, SEC3A,
SEC6, SEC8, SECA2, SEP3, SERAT2;1, SERAT3;2, SERK1, SERK2, SERK5, SERPIN1, SESA2, SESA4, SETH3, SEU, SEX1, SFGH, SFH3, SFP2, SFR6, SGA2, SGF29b, SGP1, SGR5, SGS3, SGT,
SGT1A, SGT1B, SHA1, SHB1, SHL1, SHM2, SHM4, SHM6, SHR, SHS1, SIGA, SIGC, SIM, SINAT2, SIP1, SIP1;2, SIP1A, SIP2, SIP4, SIS, SK 11, SK1, SK11, SK14, SK9,
SKD1, SKIP2, SKOR, SKP2A, SKP2B, SKS1, sks12, sks13, sks14, sks16, SKS6, sks9, SKU5, SLAH3, SLAH4, SLD1, SLK1, SLOMO, SLT1, SLY1, SMAP1, SMC6A, SMG7, SMO1-1, SMO1-2,
SNF4, SNF7.2, SNL3, SNL4, SNL5, SnRK1.3, SNRK2.2, SNRK2.3, SNRK2.4, SOB5, SOBIR1, SOG1, SOM, SON1, SOS2, SOS4, SOT16, SP1L1, SP1L3, SP1L4, SPA1, SPA2, SPA4, SPC98, SPCH,
SPDS2, SPI, SPL1, SPL10, SPL2, SPL3, SPL7, SPL8, SPL9, SPP1, SPPL3, SPPL4, SPPL5, SPS2, SPX2, SPY, SQD2, SQE2, SQP1, SQS1, SR1, SRC2, SRF3, SRO1, SRO2,
SRP3, SRS2, SRT2, SS1, SS2, SS3, SSL2, SSP, SSP4b, ST2A, ST2B, STI, STIPL1, STK, STN8, STP11, STP12, STP2, STP6, STY2, STY8, SUA, SUB1, SUC1, SUC2,
SUE4, SULTR1;1, SULTR1;3, SULTR2;1, SULTR3;4, SUO, SUS1, SUVH4, SUVH5, SUVH7, SUVH9, SUVR1, SUVR2, SUVR5, SVB, SVL1, SWC2, SWEET16, SWEET4, SWEET8, SWEET9, SWEETIE, SWI1, SWP, SYN2,
SYN4, SYP125, SYP21, SYP32, SYP41, SYP43, SYP72, SYTA, SYTC, SZF1, TAA1, TAAC, TAC1, TADA, TAF2, TAF5, TAG1, TAS1B, TASIR-ARF, TAT3, TAT7, TBL12, TBL16, TBL19, TBL26,
TBL27, TBL35, TBL37, TBL39, TBP1, TCH4, TCP1, TCP14, TCP15, TCP16, TCP2, TCP20, TCP4, TCP8, TCX2, TDR1, TDT, TED4, TEJ, TEL1, TET12, TET15, TET3, TET4, TET5,
TET8, TFL2, TGA1, TGA7, TGG2, TH9, THAS1, THI1, THO5, TI2, TIC, Tic20-IV, TIC55-II, TIM17-2, TIM17-3, TIM23-2, TIM50, TIP1, TK1a, TK1b, TKI1, TKPR2, TL29, TLL1, TLP1,
TLP10, TLP11, TLP18.3, TLP2, TLP3, TLP5, TLP6, TLP7, TMK1, TMKL1, TMN1, TMN6, TMN7, TMT1, TOC159, TOC64-III, TOE3, TOM1, TOM20-4, TOM2A, TOM3, TOPII, TOPP2, TOPP3, TOPP4,
TOPP5, TOPP7, TOR, TPP, TPPB, TPPC, TPPF, TPR1, TPR10, TPR13, TPR3, TPS02, TPS03, TPS10, TPS11, TPS14, TPS3, TPS5, TPS8, TPS9, TPX2, TRB1, TRFL1, TRFL2, TRFL5,
TRH1, TRI, TRM12, TRM17, TRM19, TRM22, TRM25, TRM26, TRM28, TRM34, TRM4, TRM5, TRN1, TRN2, TRXF1, TRY, TSA1, TSB1, TSD2, TSM1, TT10, TT16, TT7, TTL1, TTL4,
TTN10, TTN5, TTN8, TUA1, TUA5, TUB1, TUB2, TUB3, TUB4, TUB8, TUBG1, Tudor2, TZP, U1-70K, U11/U12-31K, UBA1A, UBC13, UBC22, UBC23, UBC25, UBC29, UBC30, UBC34, UBC4, UBC5,
UBL5, UBP1, UBP10, UBP11, UBP12, UBP13, UBP15, UBP16, UBP18, UBP19, UBP1A, UBP1B, UBP2, UBP20, UBP21, UBP25, UBP3, UBP4, UBP5, UBP8, UBP9, UBQ10, UBQ14, UBQ3, UCC3,
UCP5, UDG4, UGE3, UGE5, UGP1, UGT71B5, UGT71B8, UGT72B3, UGT72E1, UGT73B5, UGT73C1, UGT73C6, UGT74B1, UGT74F1, UGT76D1, UGT78D2, UGT78D3, UGT84A3, UGT84A4, UGT84B1, UK/UPRT1, UKL2, UKL3, UMAMIT1, UMAMIT10,
UMAMIT11, UMAMIT12, UMAMIT13, UMAMIT14, UMAMIT16-psi, UMAMIT17, UMAMIT23, UMAMIT26, UMAMIT29, UMAMIT31, UMAMIT33, UMAMIT35, UMAMIT38, UMAMIT41, UMAMIT8, UNE1, UNE11, UNE12, UNE16, UNE18, UPL7, UPS5, UREF, URO, USPL1,
UTR2, UVH3, UVR8, UXS1, UXS3, UXS4, UXS5, UXS6, VAB3, VAG2, VAMP724, VAMP728, VAR3, VCL1, VDAC1, VDAC3, VEL3, VEP1, VFB1, VFB2, VFB3, VGDH2, VGT1, VHA-A1, VHA-A2,
VHA-E3, VIM1, VIM2, VIM3, VIM4, VIP4, VIP5, VLN2, VLN4, VLN5, VOZ1, VPS15, VPS2.2, VPS22, VPS24.1, VPS28-2, VPS34, VPS35B, VPS54, VPS60.2, VRN5, VSR2, VSR6, VTC2, VTE5,
WAVH1, WAVH2, WCRKC1, WDL1, WEB1, WEE1, WHY3, WIP3, WLIM1, WNK1, WNK3, WNK7, WNK8, WNK9, WOL, WOX12, WOX13, WOX2, WPP3, WR3, WRI1, WRI4, WRKY13, WRKY15, WRKY17,
WRKY2, WRKY21, WRKY23, WRKY3, WRKY36, WRKY38, WRKY39, WRKY4, WRKY42, WRKY54, WRKY57, WRKY6, WRKY69, WRKY72, WRKY74, WSD1, WSIP2, WUS, WVD2, XBAT31, XBAT32, XBAT35, XDH2, XERICO, XGD1,
XI-I, XIB, XIK, XLG2, XPB1, XPB2, XPO1A, XPO1B, XRCC2, XRI1, XRN4, XTH2, XTH25, XTH26, XTH28, XTH29, XTH31, XTH4, XTH7, XYLT, XYP1, XYP2, YAB2, YAB5, YCF37,
YLMG1-1, YLMG1-2, YLS7, YSL2, YSL7, YUC1, YUC11, YUC8, YUC9, Z-ISO, ZAP1, ZAT, ZAT11, ZCF61, ZFN1, ZFN3, ZFP4, ZFP7, ZIFL2, ZIM, ZIP11, ZIP4, ZIP5, ZIP7, ZPR3,
ZPR4

Regulon: AT3G06220 binding targets
Family: REM
Product: AP2/B3-like transcriptional factor family protein
GEO sample: GSM1925621
